adra2c
Homo sapiens, Harmonizome dataset GeneRIF Biological Term Annotations

adrenoceptor alpha 2C. Alpha-2-adrenergic receptors are members of the G protein-coupled receptor superfamily. They include 3 highly homologous subtypes: alpha2A, alpha2B, and alpha2C. These receptors have a critical role in regulating neurotransmitter release from sympathetic nerves and from adrenergic neurons in the central nervous system. The mouse studies revealed that both the alpha2A and alpha2C subtypes were required for normal presynaptic control of transmitter release from sympathetic nerves in the heart and from central noradrenergic neurons. The alpha2A subtype inhibited transmitter release at high stimulation frequencies, whereas the alpha2C subtype modulated neurotransmission at lower levels of nerve activity. This gene encodes the alpha2C subtype, which contains no introns in either its coding or untranslated sequences. [provided by RefSeq, Jul 2008] (NCBI Entrez Gene Database, 152)

Set type: biological term
Association: gene-biological term associations from literature-supported statements describing functions of genes
Measurement: association by literature curation

Genes (4):
- ADRA2C (adrenoceptor alpha 2C)
- ADRA2A (adrenoceptor alpha 2A)
- ADRB1 (adrenoceptor beta 1)
- ADRA2B (adrenoceptor alpha 2B)
